Set: LNCAPCLONEFGC PROSTATE
Species: Homo sapiens
Database: Enrichr library Cancer Cell Line Encyclopedia
Set type: genes highly expressed in a cancer cell line relative to other lines
Resource: https://portals.broadinstitute.org/ccle/home

Genes (257):
LDHD, SLC10A7, ADAM2, ZNF677, LOC100652770, PRKACB, SLC51A, MB, FLJ41484, UPK3A, AADAT, MESP1, PPP3CA-DT, ZNF460, PGC, TRPM4, ZNF396, ZNF205-AS1, NFIX, HSD11B2, LOC100128098, C11orf65, USP54, LOC100506063, LOC92249,
SPDEF, PEBP4, SAMD13, ZNF471, FRMPD1, GNMT, DSEL, LOC440356, FBXL17, CDK19, HPR, SLC44A4, TTLL6, GTF2A1, CLDN8, LOC257396, LOC100652980, LINC00161, KCNN2, EFHC2, SYCE3, LOC145837, ARHGAP6, TRPM8, LOC100507564,
MMEL1, CCDC57, PPFIA2, AMD1, ZNF717, KDM6A, SCNN1G, ADAM7, ALOX15, MPC2, TTTY15, PPP3CA, KLHL1, GPR158, IQCN, CNBD1, NME5, OR51E1, LOC441461, NCAM2, LOC100505938, MCMDC2, CENPN, CERS4, UGT2B17,
MAOA, GUCY1A1, IMPG1, RAD21-AS1, DNASE2B, PEX11G, LOC100507475, VWF, RAB26, ABCA2, EDA, LOC285463, UNKL, ABHD2, NAALADL2, RLN1, LOC100507398, IGSF5, TMEFF2, PRAC1, PABPC5, TMEM52, LOC100127891, PHF12, LOC100506082,
ARHGEF26, LOC100506659, SLC4A4, BMPR1B, ABHD1, ZG16B, URB1-DT, HOGA1, ENO1-AS1, EFCAB12, MCCC2, SLITRK3, SYT4, PLPP1, LOC100289361, FOLH1, MIR99AHG, TKFC, MBLAC2, PNPLA7, PEG3-AS1, LOC100129794, DNASE1, ABCC4, TSC2,
FAM218A, PLA2G5, SPON2, SLC30A4, PRKD1, LRRC58, LOC100131354, HERC3, PCGEM1, DEGS1, PRUNE2, LOC100130855, ZMYND12, HOXB13, CAB39L, COXFA4L2, ARFGEF3, EPHA6, LOC100147773, ACACA, KLK2, TRIM68, LGALS8-AS1, ZBTB16, MANEA,
PEG3, TRUB1, LOC100506125, USP9Y, BDP1, LOC100506428, NKX3-1, TIGD6, GLYATL2, ACP3, ZIM2, BBS4, LOC100506930, LOC100507603, LOC100506802, HPN, PRAC2, REPS2, RLN2, SLC45A3, ADRA2A, CFAP69, ACSM3, LOC100505797, LUZP2,
ZNF511, DPH6, DIO1, FECH, ZBBX, LOC100652860, CTBS, TMEM134, KLK15, STEAP2, SLC22A3, SMCO3, LOC100505903, PCDH11Y, PLA2G2A, LOC100506553, MYBPC1, LOC255512, LOC100652972, CIMIP2B, FFAR2, XK, CYP2C9, PRSS27, DDX6,
LAMA3, RDH11, LOC284998, MIA3, STX19, PLEKHB1, LOC100131607, KCNRG, CDH26, DBT, TMPRSS2, LOC100506795, RANBP3L, KLK3, LOC100303728, LPAL2, CFAP70, GDPD1, GLYATL1, CLDND2, RIMS1, QRICH2, LOC100272217, CCDC78, FYRD1,
NETO1, CRIPAK, NALF2, MMP16, RASSF3, FAM13A-AS1, RNF41, CSMD1, SFTPA2, PACSIN1, LOC284385, MIR29C, TLE6, IGIP, LEO1, FBXO28, AR, LOC100507376, ARHGEF26-AS1, LOH12CR2, KLK4, PTGFR, DEFB132, FAAH, PTGR2,
ERI2, PWAR5, LOC100289341, LPAR3, UGT2B15, OAZ3, RWDD2A
